GO term: condensed chromosome
Species: Saccharomyces cerevisiae S288C
Database: Gene Ontology annotations
Description: A highly compacted molecule of DNA and associated proteins resulting in a cytologically distinct structure.
Identifier: GO:0000793
Parent terms: is a chromosome
Child terms with annotated genes: condensed chromosome, centromeric region (83); condensed nuclear chromosome (35); Smc5-Smc6 complex (8)
Aspect: cellular component
Evidence codes: IBA biological aspect of ancestor

Genes annotated directly (3):
- ADY3 (Ady3p): is active in, IBA
- SMC2 (condensin subunit SMC2): is active in, IBA
- YCG1 (condensin subunit YCG1): is active in, IBA

Further genes annotated to more specific terms (125):
RFA1 MEI4 MIF2 MAD1 CST9 SPC105 PPH22 SLX8 YCS4 MHF1 DAD1 NSE3 SPO13 BIR1 IML3 MPS1 DSL1 REC102 STU2 CBF2 MTW1 CBF1 HHT1 SPC25 RAD50
TOP2 CMG1 HSK3 PAT1 MCD1 SAE3 DSN1 KAR9 SPT4 CNN1 HHT2 RAD17 RIO1 KRE28 STU1 SGO1 RAD51 SMC6 REC104 SMC5 ZIP1 CTF13 FIN1 SPC34 MAD2
ULS1 GMC2 DUO1 MCM22 LRS4 DAD3 KIP1 GLC7 CRM1 KRE29 WIP1 BIK1 MHF2 HRR25 HED1 NKP1 REC107 DAD4 NUF2 SMT3 PDS5 MCM21 SCM3 CTF19 MEI5
MAM1 NNF1 SPC19 PLC1 DAM1 SPC24 NSL1 REC114 IPL1 DAD2 UBC9 MCM16 RTS1 CTF3 ASK1 MEC3 CHL4 SKP1 SPO16 MMS21 OKP1 BUB1 HOP1 SLK19 NKP2
CSM1 CEP3 MND1 DDC1 ZIP2 REC8 HOP2 KIP3 BUB3 YBP2 RFA2 CIN8 NDC80 AME1 ECM11 NSE4 NSE5 CSE4 SPO11 NSE1 RED1 CDC5 DMC1 RFA3 SPO22
